Relations of Homo sapiens MGA in curated interaction databases, through Pathway Commons

MGA interacts with ADNP (BioGRID) [PMID 24981860]; ALKBH3 (BioGRID) [PMID 25944111]; APEX1 (BioGRID) [PMID 34079125]; AR (IntAct/BioGRID) [PMID 33640491]; ARHGAP5 (BioGRID) [PMID 32203420]; ARHGEF1 (BioGRID) [PMID 32203420]; ARHGEF16 (IntAct/BioGRID) [PMID 32203420]; ARHGEF9 (BioGRID) [PMID 32203420]; ARL16 (BioGRID) [PMID 35844135]; ARL4D (BioGRID) [PMID 35844135]; ASB6 (IntAct/BioGRID) [PMID 28514442, 33961781]; ASF1A (BioGRID) [PMID 34079125]; ASH2L (BioGRID) [PMID 34079125]; ATOH1 (BioGRID) [PMID 27542412]; BCOR (BioGRID) [PMID 24981860]; BCORL1 (BioGRID) [PMID 24981860]; BMI1 (BioGRID) [PMID 24981860]; BRD3 (BioGRID) [PMID 30554943]; BRD4 (IntAct/BioGRID) [PMID 22761572, 31239290]; C3orf52 (BioGRID) [PMID 33961781]; CARD8 (IntAct/BioGRID) [PMID 26186194, 28514442, 33961781]; CBX1 (IntAct/BioGRID) [PMID 24981860, 26496610, 27705803]; CBX2 (BioGRID) [PMID 22325352]; CBX3 (IntAct/DIP/BioGRID) [PMID 17468742, 20850016, 20936779, 24981860, 27705803, 33961781 and 1 more]; CBX4 (BioGRID) [PMID 22325352].
MGA interacts with CBX5 (IntAct/BioGRID) [PMID 27705803]; CBX8 (BioGRID) [PMID 24981860]; CCND1 (BioGRID) [PMID 21654808]; CD2BP2 (BioGRID) [PMID 22939629]; CDC16 (IntAct/BioGRID) [PMID 28514442, 33961781]; CDCA5 (BioGRID) [PMID 31010829]; CDH19 (BioGRID) [PMID 28514442, 33961781]; CDK7 (IntAct/BioGRID) [PMID 29568061]; CDK8 (IntAct/BioGRID) [PMID 29568061]; CFH (BioGRID) [PMID 34943047]; CHAMP1 (BioGRID) [PMID 24981860]; CHD8 (BioGRID) [PMID 35831314]; CHN2 (BioGRID) [PMID 32203420]; CIC (BioGRID) [PMID 29844126]; CNOT9 (BioGRID) [PMID 29395067]; COIL (BioGRID) [PMID 34079125]; CRYBG2 (BioGRID) [PMID 33961781]; CSNK2A1 (BioGRID) [PMID 35271311]; CSNK2A2 (BioGRID) [PMID 35271311]; CTLA4 (BioGRID) [PMID 33961781]; CYLD (BioGRID) [PMID 27591049]; DCAF15 (BioGRID) [PMID 31452512]; DHX40 (BioGRID) [PMID 34079125]; DYNC1I1 (IntAct/BioGRID) [PMID 28514442]; E2F1 (BioGRID) [PMID 12748276].
MGA interacts with E2F3 (BioGRID) [PMID 12748276]; E2F4 (BioGRID) [PMID 12748276]; E2F6 (IntAct/DIP/BioGRID) [PMID 17468742, 24981860, 26186194, 27705803, 28514442, 33961781]; EED (BioGRID) [PMID 24457600]; EGLN3 (BioGRID) [PMID 26972000]; EHMT2 (DIP) [PMID 17468742]; ELF1 (IntAct/BioGRID) [PMID 35140242]; ELF2 (IntAct/BioGRID) [PMID 35140242]; ELF4 (IntAct/BioGRID) [PMID 35140242]; ELK3 (IntAct/BioGRID) [PMID 35140242]; EN1 (IntAct/BioGRID) [PMID 35140242]; ESR2 (BioGRID) [PMID 29509190]; ETS1 (IntAct/BioGRID) [PMID 35140242]; ETV3 (IntAct/BioGRID) [PMID 35140242]; FARP2 (BioGRID) [PMID 32203420]; FBRS (BioGRID) [PMID 24981860]; FEV (IntAct/BioGRID) [PMID 35140242]; FTL (BioGRID) [PMID 33961781]; GRWD1 (BioGRID) [PMID 29991511]; H2BC10 (BioGRID) [PMID 34079125]; H2BC4 (BioGRID) [PMID 34079125]; H2BC6 (BioGRID) [PMID 34079125]; H2BC7 (BioGRID) [PMID 34079125]; H2BC8 (BioGRID) [PMID 34079125]; H3-3A (BioGRID) [PMID 36089195].
MGA interacts with H3-3B (BioGRID) [PMID 36089195]; H3-4 (BioGRID) [PMID 20850016]; H3C1 (IntAct/BioGRID) [PMID 26527279, 29568061, 34079125, 36089195]; H3C10 (IntAct/BioGRID) [PMID 26527279, 29568061, 34079125, 36089195]; H3C11 (IntAct/BioGRID) [PMID 26527279, 29568061, 34079125, 36089195]; H3C12 (IntAct/BioGRID) [PMID 26527279, 29568061, 34079125, 36089195]; H3C2 (IntAct/BioGRID) [PMID 26527279, 29568061, 34079125, 36089195]; H3C3 (IntAct/BioGRID) [PMID 26527279, 29568061, 34079125, 36089195]; H3C4 (IntAct/BioGRID) [PMID 26527279, 29568061, 34079125, 36089195]; H3C6 (IntAct/BioGRID) [PMID 26527279, 29568061, 34079125, 36089195]; H3C7 (IntAct/BioGRID) [PMID 26527279, 29568061, 34079125, 36089195]; H3C8 (IntAct/BioGRID) [PMID 26527279, 29568061, 34079125, 36089195]; H4C1 (BioGRID) [PMID 30804502]; H4C11 (BioGRID) [PMID 30804502]; H4C12 (BioGRID) [PMID 30804502]; H4C13 (BioGRID) [PMID 30804502]; H4C14 (BioGRID) [PMID 30804502]; H4C15 (BioGRID) [PMID 30804502]; H4C16 (BioGRID) [PMID 30804502]; H4C2 (BioGRID) [PMID 30804502]; H4C3 (BioGRID) [PMID 30804502]; H4C4 (BioGRID) [PMID 30804502]; H4C5 (BioGRID) [PMID 30804502]; H4C6 (BioGRID) [PMID 30804502]; H4C8 (BioGRID) [PMID 30804502].
MGA interacts with H4C9 (BioGRID) [PMID 30804502]; HCFC1 (BioGRID) [PMID 35831314]; HDAC1 (IntAct/DIP/BioGRID) [PMID 17468742, 26496610, 28514442, 33961781, 34709266]; HDAC2 (DIP) [PMID 17468742]; HNF1B (IntAct/BioGRID) [PMID 35140242]; HNF4A (IntAct/BioGRID) [PMID 35140242]; HSD17B14 (BioGRID) [PMID 33961781]; HSPB2 (BioGRID) [PMID 33961781]; IRF1 (IntAct/BioGRID) [PMID 35140242]; KANSL3 (BioGRID) [PMID 24981860]; KDM1A (BioGRID) [PMID 34709266]; KDM2B (BioGRID) [PMID 24981860]; KDM5C (IntAct/DIP/BioGRID) [PMID 17468742, 26496610]; KLF12 (IntAct/BioGRID) [PMID 35140242]; KLF15 (IntAct/BioGRID) [PMID 35016035, 35140242]; KLF16 (IntAct/BioGRID) [PMID 35140242]; KLF3 (IntAct/BioGRID) [PMID 35140242]; KLF5 (IntAct/BioGRID) [PMID 35140242]; KLF6 (IntAct/BioGRID) [PMID 35140242]; KLF8 (IntAct/BioGRID) [PMID 35140242]; KLF9 (IntAct/BioGRID) [PMID 35140242]; KLHL40 (IntAct/BioGRID) [PMID 28514442, 33961781]; L3MBTL1 (DIP) [PMID 17468742]; L3MBTL2 (IntAct/BioGRID) [PMID 24981860, 27705803, 28514442, 33961781]; LATS1 (BioGRID) [PMID 35941108].
MGA interacts with LHX1 (IntAct/BioGRID) [PMID 35140242]; LHX2 (IntAct/BioGRID) [PMID 35140242]; LHX3 (IntAct/BioGRID) [PMID 35140242]; LHX4 (IntAct/BioGRID) [PMID 35140242]; LRIF1 (BioGRID) [PMID 24981860]; LSM8 (BioGRID) [PMID 21988832]; LTBR (BioGRID) [PMID 26186194, 33961781]; LURAP1 (BioGRID) [PMID 33961781]; MAD2L1 (BioGRID) [PMID 33961781]; MAU2 (BioGRID) [PMID 31010829]; MAX (IntAct/DIP/BioGRID) [PMID 17468742, 20936779, 21988832, 24981860, 25609649, 27705803 and 2 more]; MCF2 (BioGRID) [PMID 32203420]; MCF2L2 (IntAct/BioGRID) [PMID 32203420]; MDC1 (IntAct/BioGRID) [PMID 29656893]; MIB1 (BioGRID) [PMID 31462741]; MIER2 (IntAct/BioGRID) [PMID 26186194, 28514442, 33961781]; MKI67 (IntAct/BioGRID) [PMID 26949251]; MLX (IntAct/BioGRID) [PMID 28514442, 33961781]; MXD1 (BioGRID) [PMID 29028833]; MYB (IntAct/BioGRID) [PMID 35140242]; MYC (IntAct/BioGRID) [PMID 29467282, 30415952, 35140242]; MYOD1 (IntAct/BioGRID) [PMID 35140242]; NCOR1 (DIP) [PMID 17468742]; NFIC (IntAct/BioGRID) [PMID 35140242]; NFIX (IntAct/BioGRID) [PMID 35140242].
MGA interacts with NFYC (IntAct/BioGRID) [PMID 35140242]; NHLH1 (IntAct/BioGRID) [PMID 35140242]; NIN (IntAct/BioGRID) [PMID 26638075, 28718761]; NIPBL (BioGRID) [PMID 31010829]; NUP43 (BioGRID) [PMID 37689310]; OBSL1 (BioGRID) [PMID 24711643]; PAGE4 (BioGRID) [PMID 32698014]; PARP1 (BioGRID) [PMID 34079125]; PAX2 (IntAct/BioGRID) [PMID 35140242]; PAX6 (IntAct/BioGRID) [PMID 35140242]; PCGF1 (BioGRID) [PMID 24981860]; PCGF2 (BioGRID) [PMID 24981860]; PCGF3 (BioGRID) [PMID 22325352, 24981860]; PCGF5 (BioGRID) [PMID 24981860]; PCGF6 (IntAct/BioGRID) [PMID 22325352, 24981860, 26186194, 27705803, 28514442, 33961781]; PDS5A (BioGRID) [PMID 31010829]; PELP1 (BioGRID) [PMID 35831314]; PHC1 (BioGRID) [PMID 24981860]; PHF21A (BioGRID) [PMID 34709266]; PIAS4 (BioGRID) [PMID 33961781]; PIPSL (BioGRID) [PMID 33961781]; POGZ (BioGRID) [PMID 24981860]; POLR1E (BioGRID) [PMID 34079125]; POLR1G (BioGRID) [PMID 34079125]; PRKAA2 (IntAct/BioGRID) [PMID 32707033].
MGA interacts with PRKN (BioGRID) [PMID 35256949]; PRMT1 (BioGRID) [PMID 34728620]; PRNP (BioGRID) [PMID 36543142]; PRPF31 (BioGRID) [PMID 35831314]; PRPS1 (BioGRID) [PMID 33961781]; PRPS2 (BioGRID) [PMID 33961781]; PSMC3 (IntAct/BioGRID) [PMID 26186194, 28514442, 33961781]; PSME3 (IntAct/BioGRID) [PMID 26186194, 28514442, 33961781]; PTPN12 (IntAct/BioGRID) [PMID 31980649]; PYHIN1 (IntAct/BioGRID) [PMID 25665578]; RBBP5 (BioGRID) [PMID 35831314]; RC3H1 (BioGRID) [PMID 26170170]; RCOR1 (BioGRID) [PMID 34709266]; REST (DIP) [PMID 17468742]; RFPL4B (IntAct/BioGRID) [PMID 26186194, 28514442]; RICTOR (BioGRID) [PMID 35973513]; RIGI (BioGRID) [PMID 32513696]; RING1 (IntAct/DIP/BioGRID) [PMID 17468742, 24981860, 27705803, 35831314]; RNF2 (IntAct/DIP/BioGRID) [PMID 17468742, 22325352, 24457600, 24981860, 26496610, 27705803 and 1 more]; RNF31 (BioGRID) [PMID 27545878]; RNF4 (BioGRID) [PMID 29180619, 33961781]; RUVBL1 (BioGRID) [PMID 35831314]; RUVBL2 (BioGRID) [PMID 35831314]; RYBP (IntAct/BioGRID) [PMID 22325352, 24981860, 26186194, 27705803, 28514442, 33961781 and 1 more]; SLC12A7 (IntAct/BioGRID) [PMID 30021884].
MGA interacts with SLX4 (BioGRID) [PMID 37071664]; SMAD1 (IntAct/BioGRID) [PMID 15231748]; SMC1A (BioGRID) [PMID 31010829]; SMC3 (BioGRID) [PMID 31010829]; SMC5 (IntAct) [PMID 36373674]; SNRNP40 (BioGRID) [PMID 37689310]; SNX27 (BioGRID) [PMID 34315543]; SP7 (IntAct/BioGRID) [PMID 35140242]; STAG2 (BioGRID) [PMID 31010829]; STAU1 (BioGRID) [PMID 36232890]; SUV39H1 (IntAct/BioGRID) [PMID 27705803]; TAF7 (BioGRID) [PMID 35831314]; TEAD1 (IntAct/BioGRID) [PMID 35140242]; TERF2IP (BioGRID) [PMID 34079125]; TFDP1 (IntAct/DIP/BioGRID) [PMID 17468742, 24981860, 27705803]; TFDP2 (BioGRID) [PMID 33961781]; TIPARP (BioGRID) [PMID 35439318]; TMEM74 (BioGRID) [PMID 33961781]; TP53 (BioGRID) [PMID 34795231]; TRIM37 (BioGRID) [PMID 32908313]; TRIM52 (BioGRID) [PMID 33961781]; TULP3 (IntAct/BioGRID) [PMID 23414517]; UNK (BioGRID) [PMID 25737280]; VIRMA (BioGRID) [PMID 29507755]; WAPL (BioGRID) [PMID 31010829].
MGA interacts with WBP2NL (IntAct/BioGRID) [PMID 26186194, 28514442, 33961781]; WDR5 (IntAct/BioGRID) [PMID 15960975, 24981860, 26186194, 26496610, 27705803, 28514442 and 2 more]; XRCC6 (BioGRID) [PMID 30585729]; YAF2 (IntAct/BioGRID) [PMID 22325352, 24981860, 27684187, 27705803, 28514442, 33961781]; YWHAE (BioGRID) [PMID 23472066]; YY1 (IntAct/BioGRID) [PMID 35140242]; ZBTB38 (BioGRID) [PMID 29490077]; ZBTB7A (BioGRID) [PMID 26446488]; ZFP36L2 (BioGRID) [PMID 29449217]; ZMYM2 (BioGRID) [PMID 32891193]; ZMYND8 (IntAct/BioGRID) [PMID 26496610, 31753913]; ZNF692 (IntAct/BioGRID) [PMID 28514442, 33961781]; ZNRD2 (BioGRID) [PMID 33961781]; ZRANB1 (BioGRID) [PMID 35944360].
MGA is in a complex with E2F6 (CORUM) [PMID 12004135]; EHMT1 (CORUM) [PMID 12004135]; EHMT2 (CORUM) [PMID 12004135]; GJB3 (CORUM) [PMID 12004135]; L3MBTL2 (CORUM) [PMID 12004135]; MAX (IntAct/CORUM) [PMID 10601024, 12004135, 14681455, 24384812]; PCGF6 (CORUM) [PMID 12004135]; RING1 (CORUM) [PMID 12004135]; RNF2 (CORUM) [PMID 12004135]; TFDP1 (CORUM) [PMID 12004135]; YAF2 (CORUM) [PMID 12004135].